# perinuclear endoplasmic reticulum

Organism: Schizosaccharomyces pombe
Source: Gene Ontology annotations
Aspect: cellular component
Evidence codes: EXP inferred from experiment; IBA biological aspect of ancestor; IDA direct assay; IEA electronic annotation

The portion of endoplasmic reticulum, the intracellular network of tubules and cisternae, that occurs near the nucleus. The lumen of the perinuclear endoplasmic reticulum is contiguous with the nuclear envelope lumen (also called perinuclear space), the region between the inner and outer nuclear membranes.

Genes annotated directly (14):
- apq12 (nuclear membrane organization protein Apq12): is active in, IDA (existence overlaps mitotic anaphase B) PMID:32502403
- are1 (acyl-coA-sterol acyltransferase Are1): is active in, IDA PMID:26990381
- are2 (acyl-coA-sterol acyltransferase Are2): is active in, IDA PMID:26990381
- cho2 (phosphatidylethanolamine N-methyltransferase Cho2): is active in, IDA PMID:36799444
- dga1 (diacylglycerol O-acyltransferase Dga1): is active in, IDA PMID:26990381
- erg11 (sterol 14-demethylase): is active in, IDA PMID:36799444; EXP PMID:37939137
- ice2 (family protein ICE2): is active in, IBA
- msy1 (MS ion channel protein 1): is active in, IDA PMID:22910366
- ole1 (acyl-coA desaturase): is active in, IDA PMID:36799444
- osh2 (sterol transfer protein Osh2): is active in, IBA
- osh3 (sterol transfer protein Osh3): is active in, IBA
- ost4 (oligosaccharyltransferase subunit Ost4): is active in, EXP PMID:37939137
- plh1 (phospholipid--diacylglycerol acyltransferase Plh1): is active in, IDA PMID:26990381; IBA | located in, IEA
- ptp4 (phosphatidate cytidylyltransferase Ptp4): is active in, IDA PMID:26990381

Further genes annotated to more specific terms (8):
ypf1, yps1, brr6, nhe1, csi2, pom34, bip1, ltc1

Identifier: GO:0097038
Synonyms: perinuclear ER
Parent terms: is a cellular anatomical structure; part of endoplasmic reticulum; part of perinuclear region of cytoplasm
Child terms with annotated genes: perinuclear endoplasmic reticulum lumen (1); perinuclear endoplasmic reticulum membrane (7)
